ZFP69B (ZFP69 zinc finger protein B)
Homo sapiens, DoRothEA, low-confidence levels D and E

Confidence scale: A (highest, curated) to E (lowest, predicted from motifs or co-expression)

Confidence E, positive mode of regulation (397):
AAGAB, AARS2, ABRACL, ACTR3, ADAM12, ADAT1, ADAT2, AGPAT5, ALDH18A1, ALDH1L2, ALDH2, ALG8, AP3M2, APOO, AREL1, ARF4, ARL6, ARPC5L, ASCC3, ASNS, ATG3, BCCIP, BEND3, BEND6, BICD1,
BMAL2, BTBD10, C6orf120, CAD, CALR, CALU, CANT1, CAPRIN1, CARD16, CARNMT1, CASP1, CASP2, CBX8, CCDC134, CCDC167, CCDC90B, CCT3, CCT5, CDC6, CDC7, CDKN3, CENPN, CEP15, CEP19, CEP41,
CGAS, CISD1, CISD2, CKAP4, CKLF, CLPB, CLTC, CNEP1R1, CNOT6, COG5, COPA, COPB1, COPG1, COPG2, CSE1L, CSNK1G1, CSTF2, CSTF2T, CSTF3, CTSC, CYP4A22, CYRIB, DARS2, DCAF13, DCPS,
DCTPP1, DCUN1D5, DENR, DHRS3, DKC1, DNAAF5, DNAJB11, DNAJC7, DNMT1, DOCK7, DPAGT1, DSCC1, EARS2, ECT2, EEF2KMT, EIF4G3, EMC1, ENOPH1, ENTPD7, EPRS1, ERGIC2, ERI1, ERLIN2, ERP44, EXOSC3,
FAM120A, FAM86C1P, FANCG, FARSB, FASTKD1, FCGR1A, FCRLB, FERRY3, FKBP14, FKBP1A, FOCAD, FTSJ1, FXN, GAR1, GARS1, GART, GMDS, GMEB1, GMPPB, GNL3, GNL3L, GNPNAT1, GOLGA3, GOSR2, GPRIN1,
GSTCD, GTF2F2, GTF3A, HACD3, HDAC2, HEATR1, HIF3A, HMGN1, HPRT1, HSBP1, HSP90B1, HSPA13, HSPA4, HSPA8, HSPE1, HYOU1, IARS1, IKBIP, IKBKE, IL24, IL4I1, INIP, INPP5F, INPP5K, INTS13,
INTS2, INTS7, IQCH, ITGA2, IWS1, JAK3, KDELR2, KDELR3, KDM1B, LACC1, LARS1, LARS2, LEO1, LEPROTL1, LGALS9, LIMK1, LMNB1, LMNB2, LPCAT1, LRRC59, LSG1, LSM7, LTV1, LYN, LZIC,
MAGOHB, MANEAL, MAP4K4, MARCKS, MARS1, MCM3, ME2, MED20, MED8, MESD, MEST, METAP1, METTL1, METTL6, MEX3A, MILR1, MMP1, MPHOSPH6, MPHOSPH9, MRPL17, MRPL3, MRPL52, MSH2, MSN, MTREX,
MYDGF, NARS2, NAT10, NBAS, NCBP1, NDC1, NEK6, NETO2, NFYA, NIPA2, NKRF, NLE1, NME1, NME6, NMI, NOL6, NOMO1, NOP10, NOP58, NOPCHAP1, NPL, NPM3, NSF, NUDT3, NUP188,
NUP62, NUS1, OAS2, OLA1, OSTC, P2RY6, P3H4, P4HA2, PACC1, PAFAH1B3, PAICS, PAK1IP1, PANX1, PARP1, PARPBP, PDCD11, PDIA3, PDIA4, PDIA6, PDSS1, PFAS, PFN1, PGM3, PHF14, PHF6,
PHTF1, PIGU, PLEKHB2, PLOD3, PNPLA2, PNPT1, POGLUT2, POLE2, POLR1G, POLR3A, POLR3B, POLR3D, POLR3G, POP1, PPAT, PPIB, PPIC, PPIL1, PPT1, PRRC1, PTGR1, PTPN2, PUS7L, PYCR1, QSOX2,
QTRT2, R3HDM1, RABEPK, RBP5, RFC4, RHBDD1, RINL, RIOX2, RNASE4, RNASEH1, RNF2, RNGTT, RPAP3, RPE, RPF2, RPGRIP1L, RPN1, RPP40, RRBP1, RRP12, RUVBL1, SCFD2, SCLT1, SDHAF3, SEC13,
SEC23B, SEC31A, SEC61A1, SEC61B, SEL1L3, SERPINH1, SFXN1, SHQ1, SIKE1, SLC1A4, SLC25A15, SLC25A19, SLC25A51, SLC26A2, SLC35D4, SLC39A6, SLC7A11, SMARCA4, SMIM15, SMKR1, SNAPC1, SNRPD1, SNRPD3, SNRPE, SNRPF,
SPCS3, SPOCD1, SRM, SRPRB, SRSF12, SSR1, SSX2IP, STEAP1, STT3A, STT3B, STX6, SUV39H2, TAF1A, TAF1B, TAP2, TARS1, TBC1D31, TBC1D7, TCTN3, TDP1, TEFM, THNSL1, TIMELESS, TIMM8A, TIPRL,
TMA16, TMED9, TMEM106A, TMEM167A, TMEM182, TMEM33, TMEM39A, TMEM87B, TMTC4, TOMM34, TPMT, TRAF3, TRUB1, TSLIG3A, TTLL1, TUBA1C, TUBB3, TUBG1, UBE2T, UBE2Z, UGGT1, UHRF1, ULBP1, UTP20, UTP4,
UTP6, UXS1, VPS16, WARS1, WDHD1, WDR12, WDR3, WDR4, WDR41, WDR89, XPO5, XPOT, XYLB, YARS1, YARS2, YEATS2, ZBED4, ZBTB12, ZMPSTE24, ZNF239, ZNF469, ZNF485
